Regulator: PHF1 (PHD finger protein 1)
Species: Homo sapiens
Database: RegNetwork

Targets (3):
EZH2 RBPMS THAP1
